H3C4 (Homo sapiens): relations recorded in MSigDB transcription factor motif sets

H3C4 has its expression controlled by AHR; REPIN1; TCF12; TFAP4; ZEB1.